# NIHOVCAR3

Organism: Homo sapiens
Source: Harmonizome dataset CCLE Cell Line Gene Mutation Profiles
Set type: cell line
Association: gene-cell line associations by mutation of gene in cell line
Measurement: gene mutation by hybrid capture sequencing

Human caucasian ovary adenocarcinoma cell line; established from a 60 years old caucasian female. (BRENDA Tissue and Enzyme Source Ontology, BTO_0000812)

Genes (71):
ABCC4, ACACA, ADAM10, ADAM17, ADAM28, AKAP12, ALPK2, BCL11A, BMP4, CACNB2, CDK11B, CDK17, CEP43, CLTCL1, CREB3L2, CXCL12, DNMT1, DYRK1B, ECM1, EDN1, EPHA6, ETV1, FGFR3, FLI1, FNTA,
FZD1, GRIA3, GTSE1, GUCY2C, HNF1A, IL21R, ILK, ITPR2, JAG2, KAT6B, KLK7, LMTK2, MAML3, MAP3K1, MAP3K14, MAPKAPK3, MCM3AP-AS1, MECOM, MIEN1, NCAM1, NEK3, NEK9, NFIA, NR1H2, NUP214,
PAX3, PIK3C2G, PIK3R1, PKN2, PRKDC, RAD51B, RAPGEF2, RECQL4, RPS6KL1, RUNX1T1, TCERG1L, TEC, TLE1, TP53, TRIM33, TRPS1, TTBK1, TTN, UBE3B, URB2, VEGFC
